Organism: Homo sapiens
Source: Enrichr library Rummagene signatures
Set type: gene sets mined from supplementary tables of open-access papers
Resource: https://rummagene.com/

Labelled up (163):
RAB9B, FOXP2, MYT1L, SCOC, PID1, TRIM45, BRI3BP, ADGRL1, SLC36A1, STRBP, SYTL2, DGCR2, KCNC2, MAPK8, LRRN3, PCDH1, CDK5R1, ATXN7L3, ARHGAP20, WDR37, SNRK, SLC25A22, STOX2, CSMD1, ATP2B2,
PPP2R1A, AKAP11, ABCG4, KLC2, ATXN7L1, NCS1, LHFPL4, JPH1, ENTREP2, CAMKV, SCN1A, SH3GL2, SOBP, YWHAH, CALM1, XKR4, DLEU7, ACSL4, NSF, NMNAT2, SPRYD3, SYT3, FAM171A2, KCNC4, AP2A1,
CACNA1I, TRIM66, FGF9, UNC80, SH3BGRL2, ERC2, KLC1, CHD5, ANO3, RELN, PLXNA4, TXN2, TMED8, CASKIN1, BOLA3, NXPH1, SNCG, PPFIA2, ELMOD1, TAB3, ZER1, SEL1L3, PPM1E, SGSM2, AKT3,
ST8SIA3, SPAG7, FBXO21, BCL2L2, PANK1, SYT4, PCMT1, KATNB1, CACNA1E, SLC39A10, KIF21A, SSTR3, HPCAL4, WNT10B, CACNA2D1, CHRM3, NRN1, ETV1, RIMS3, SCN3A, CNIH3, GLS2, PLXNC1, KIAA0319L, SCN8A,
FASTK, DRP2, GRIN1, GPR63, NOS1, FKBP1C, EPB41L1, HTR2A, CTNNBIP1, KLHDC10, LRP1B, C1QL3, RUNX1T1, MAP3K9, ZNF362, LMO7, STXBP1, RIPOR2, RAB37, KIF5A, CX3CL1, AMIGO1, DYNC1I1, RPS6KA6, EPB41L4B,
SNAP25, ARL3, PTPN4, LIN7A, DLGAP2, SYNJ1, SPTBN2, PTPRR, SGIP1, FBXW7, KCNAB1, GRM7, NISCH, SCN2A, TRANK1, VEZT, FKBP1A, KIAA0513, DNAJC5, SLITRK1, PITPNM3, CNIH2, UNC13A, PAK5, MMP24,
SLC6A11, ZC3H12B, STXBP5, PPFIA3, WNT7A, CYGB, RAPGEF2, HIGD1A, SUSD1, INPP5J, EXTL3, MYO5A, BCL7A

Gene list: PMC6208843-12035 2018 1032 MOESM5 ESM.xlsx-UP DOWN targets-Down-regulated Targets
Study: PMC6208843
